Organism: Rattus norvegicus
Source: Alliance of Genome Resources disease annotations
Evidence codes: IEA electronic annotation

Associated genes (3):
- Gpr143 (G protein-coupled receptor 143): implicated via orthology, IEA based on GPR143 (Hsa), Gpr143 (Mmu)
- Tyr (tyrosinase): implicated via orthology, IEA based on TYR (Hsa)
- Slc24a5 (solute carrier family 24 member 5): implicated via orthology, IEA based on Slc24a5 (Mmu)

Further genes annotated to more specific terms (1):
Mitf

Disease: ocular albinism 1
An eye disease that is characterized by reduced pigmentation of the iris and the resulting impairment of visual acuity without significantly affecting the color of skin or hair and has material basis in mutation in the GPR143 gene that encodes segments of the melanosomes that stores melanin.
Identifier: DOID:0050633
Synonyms: Nettleship-Falls type ocular albinism; OA1; ocular albinism; Ocular Albinism Type 1; ocular albinism type I
Parent terms: is a Albinism
Child terms with annotated genes: ocular albinism with sensorineural deafness (1)
